Organism: Homo sapiens
Source: PathWhiz, Enrichment Map gene sets

Genes (19):
- SOS1 (SOS Ras/Rac guanine nucleotide exchange factor 1)
- MAPK8 (mitogen-activated protein kinase 8)
- INSR (insulin receptor)
- FOXO1 (forkhead box O1)
- GRB2 (growth factor receptor bound protein 2)
- MAP2K1 (mitogen-activated protein kinase kinase 1)
- HRAS (HRas proto-oncogene, GTPase)
- PIK3R6 (phosphoinositide-3-kinase regulatory subunit 6)
- SLC2A4 (solute carrier family 2 member 4)
- PDPK1 (3-phosphoinositide dependent protein kinase 1)
- RAF1 (Raf-1 proto-oncogene, serine/threonine kinase)
- MAPK1 (mitogen-activated protein kinase 1)
- IRS1 (insulin receptor substrate 1)
- PIK3CG (phosphatidylinositol-4,5-bisphosphate 3-kinase catalytic subunit gamma)
- MAP2K2 (mitogen-activated protein kinase kinase 2)
- AKT1 (AKT serine/threonine kinase 1)
- SHC1 (SHC adaptor protein 1)
- IRS2 (insulin receptor substrate 2)
- INS (insulin)

Pathway: Insulin Signalling
Identifier: PW000454
